Structure: MiV1
Species: Danio rerio
Database: Alliance of Genome Resources curated wild-type expression
Description: Hindbrain interneuron that is part of rhombomere 4 with six ventral neurons in each hemi-rhombomere.
Identifier: ZFA:0005190
Synonyms: middle ventral 1 neuron 
Parent terms: is a hindbrain interneuron; is a reticulospinal neuron; part of rhombomere 4
Aspect: zebrafish anatomy

Genes expressed here (1):
- en1b (engrailed homeobox 1b): (Pharyngula:Prim-5, RNA in situ) PMID:30813944
